Organism: Homo sapiens
Source: Enrichr library GO Biological Process 2026
Set type: genes annotated to a Gene Ontology biological process
Resource: http://www.geneontology.org/

Genes (13):
FIGNL1, LETM1, LRRC8A, LRRC8C, LRRC8D, MAT2A, NME1, NME3, NME4, SPAST, TWNK, UGDH, YME1L1

Gene set: Protein Hexamerization (GO:0034214)
